Organism: Xenopus tropicalis
Source: Alliance of Genome Resources disease annotations
Evidence codes: IEA electronic annotation

Associated genes (16):
- dclre1c (DNA cross-link repair 1C): implicated via orthology, IEA based on DCLRE1C (Hsa)
- fcgr1 (Fc receptor, IgG, high affinity I): marker via orthology, IEA based on FCGR2A (Hsa)
- fcrla (high affinity immunoglobulin gamma Fc receptor I): marker via orthology, IEA based on FCGR2A (Hsa)
- fcrlb (Fc receptor like B): marker via orthology, IEA based on FCGR2A (Hsa)
- icos (inducible T-cell costimulator): implicated via orthology, IEA based on Icos (Mmu)
- il21r (interleukin 21 receptor): implicated via orthology, IEA based on IL21R (Hsa)
- LOC100494132 (Fc receptor-like protein 6): marker via orthology, IEA based on FCGR2A (Hsa)
- LOC100494460 (Fc receptor-like protein 2): marker via orthology, IEA based on FCGR2A (Hsa)
- LOC116406858 (high affinity immunoglobulin gamma Fc receptor I-like): marker via orthology, IEA based on FCGR2A (Hsa)
- LOC116406860 (Fc receptor-like protein 3): marker via orthology, IEA based on FCGR2A (Hsa)
- mbl2 (mannose binding lectin 2): implicated via orthology, IEA based on MBL2 (Hsa)
- mhc2-dab (major histocompatibility complex, class II, DA beta): implicated via orthology, IEA based on HLA-DQB1 (Hsa)
- nfkb2 (nuclear factor of kappa light polypeptide gene enhancer in B-cells 2): implicated via orthology, IEA based on Nfkb2 (Mmu)
- pecam1 (platelet and endothelial cell adhesion molecule 1): marker via orthology, IEA based on PECAM1 (Hsa)
- sec61a1 (Sec61 translocon alpha 1 subunit): implicated via orthology, IEA based on SEC61A1 (Hsa)
- XB5960289 (provisional ortholog of Fc receptor like 4): marker via orthology, IEA based on FCGR2A (Hsa)

Further genes annotated to more specific terms (9):
c4bpa.2, prkcd, lrba, nfkb1, cd19, ikzf1, irf2bp2, ms4a1, cd81

Disease: common variable immunodeficiency
An agammaglobulinemia that is characterized by low Ig levels with phenotypically normal B cells that can proliferate but do not develop into Ig-producing cells and that results in insufficient production of antibodies needed to respond to exposure of pathogens.
Identifier: DOID:12177
Synonyms: acquired agammaglobulinemia; acquired hypogammaglobulinemia; common variable agammaglobulinemia; common variable hypogammaglobulinemia; common variable immune deficiency; common variable immunodeficiencies
Parent terms: is a agammaglobulinemia
Child terms with annotated genes: common variable immunodeficiency 1 (1); common variable immunodeficiency 3 (1); common variable immunodeficiency 5 (1); common variable immunodeficiency 6 (1); common variable immunodeficiency 7 (1); common variable immunodeficiency 8 (1); common variable immunodeficiency 10 (1); common variable immunodeficiency 12 (1); common variable immunodeficiency 13 (1); common variable immunodeficiency 14 (1); autoimmune lymphoproliferative syndrome type 3 (1)
